PRKACG (Homo sapiens): relations recorded in curated interaction databases

PRKACG interacts with AGO2 (BioGRID) [PMID 33961781]; AIP (IntAct/BioGRID) [PMID 32707033]; AKAP1 (IntAct/BioGRID) [PMID 28514442, 33961781]; AKAP11 (BioGRID) [PMID 33961781]; AKAP14 (IntAct/BioGRID) [PMID 26186194, 28514442, 33961781]; AKAP5 (IntAct/BioGRID) [PMID 28514442, 33961781]; AKAP7 (IntAct/BioGRID) [PMID 28514442, 33961781]; AKAP8L (IntAct/BioGRID) [PMID 32707033]; AKAP9 (IntAct/BioGRID) [PMID 28514442, 33961781]; AP1M2 (BioGRID) [PMID 33961781]; APP (IntAct) [PMID 32814053]; CACYBP (IntAct/BioGRID) [PMID 32707033]; CCNL2 (BioGRID) [PMID 33961781]; CCT2 (IntAct/BioGRID) [PMID 32707033]; CCT3 (IntAct/BioGRID) [PMID 32707033]; CCT4 (IntAct/BioGRID) [PMID 32707033]; CCT5 (IntAct/BioGRID) [PMID 32707033]; CCT7 (IntAct/BioGRID) [PMID 32707033]; CCT8 (IntAct/BioGRID) [PMID 32707033]; CDC37 (IntAct/BioGRID) [PMID 32707033]; CDK17 (IntAct/BioGRID) [PMID 21988832]; CEP170P1 (BioGRID) [PMID 33961781]; CETP (IntAct/BioGRID) [PMID 21988832]; CIRBP (IntAct/BioGRID) [PMID 32707033]; CLPB (IntAct/BioGRID) [PMID 32707033].
PRKACG interacts with CUL3 (BioGRID) [PMID 35563538]; DDB1 (IntAct/BioGRID) [PMID 32707033]; DNAJA1 (IntAct/BioGRID) [PMID 32707033]; DNAJA2 (IntAct/BioGRID) [PMID 32707033]; DNAJA3 (IntAct/BioGRID) [PMID 32707033]; DNAJB1 (IntAct/BioGRID) [PMID 32707033]; DNAJB6 (IntAct/BioGRID) [PMID 32707033]; DNAJC7 (IntAct/BioGRID) [PMID 32707033]; DYNLL1 (BioGRID) [PMID 33961781]; DYNLL2 (BioGRID) [PMID 33961781]; ENDOG (IntAct/BioGRID) [PMID 28514442, 33961781]; FKBP4 (IntAct/BioGRID) [PMID 32707033]; FKBP5 (IntAct/BioGRID) [PMID 32707033]; FKBP8 (IntAct/BioGRID) [PMID 32707033]; GPR161 (IntAct/BioGRID) [PMID 28514442, 33961781]; HAX1 (IntAct/BioGRID) [PMID 32707033]; HMGA1 (IntAct/BioGRID) [PMID 32707033]; HMGN1 (IntAct/BioGRID) [PMID 11438671, 32707033]; HNRNPCL1 (BioGRID) [PMID 33961781]; HSP90AA1 (IntAct/BioGRID) [PMID 32707033]; HSP90AB1 (IntAct/BioGRID) [PMID 32707033]; HSPA8 (IntAct/BioGRID) [PMID 28514442, 33961781]; LIPH (BioGRID) [PMID 33961781]; MAGED2 (IntAct/BioGRID) [PMID 32707033]; MAP2 (BioGRID) [PMID 33961781].
PRKACG interacts with MAPT (IntAct) [PMID 35063084]; MLF1 (IntAct/BioGRID) [PMID 28514442]; MOGS (IntAct/BioGRID) [PMID 32707033]; MRPS15 (IntAct/BioGRID) [PMID 28514442, 33961781]; NAP1L4 (IntAct/BioGRID) [PMID 32707033]; NUCKS1 (IntAct/BioGRID) [PMID 32707033]; PDE4DIP (IntAct/BioGRID) [PMID 28514442, 33961781]; PELI3 (BioGRID) [PMID 33961781]; PFDN6 (IntAct/BioGRID) [PMID 32707033]; PIH1D1 (IntAct/BioGRID) [PMID 32707033]; PKIG (BioGRID) [PMID 33961781]; POLR3A (IntAct/BioGRID) [PMID 32707033]; PPP5C (IntAct/BioGRID) [PMID 32707033]; PRKACA (IntAct/BioGRID) [PMID 23455922, 33961781]; PRKACB (IntAct/BioGRID) [PMID 28514442, 33961781]; PRKAR1A (IntAct/BioGRID) [PMID 26186194, 28514442, 33961781]; PRKAR1B (IntAct/BioGRID) [PMID 28514442, 33961781]; PRKAR2A (IntAct/BioGRID) [PMID 32707033, 33961781]; PRKAR2B (IntAct/BioGRID) [PMID 26186194, 28514442, 32707033, 33961781]; PRKDC (IntAct/BioGRID) [PMID 32707033]; PRKN (BioGRID) [PMID 35256949]; PTGES3 (IntAct/BioGRID) [PMID 32707033]; RACK1 (IntAct/BioGRID) [PMID 32707033]; RAD51B (BioGRID) [PMID 33961781]; REC8 (BioGRID) [PMID 33961781].
PRKACG interacts with RECQL4 (BioGRID) [PMID 33961781]; RLIM (BioGRID) [PMID 33961781]; ROPN1 (BioGRID) [PMID 33961781]; RPAP3 (IntAct/BioGRID) [PMID 32707033]; RYR2 (BioGRID) [PMID 10830164]; SNRPC (IntAct/BioGRID) [PMID 32707033]; SPAG9 (IntAct/BioGRID) [PMID 32707033]; SPIN2A (BioGRID) [PMID 33961781]; ST13 (IntAct/BioGRID) [PMID 32707033]; ST8SIA3 (BioGRID) [PMID 33961781]; STING1 (BioGRID) [PMID 33961781]; STIP1 (IntAct/BioGRID) [PMID 32707033]; STUB1 (IntAct/BioGRID) [PMID 32707033]; SUGT1 (IntAct/BioGRID) [PMID 32707033]; TBCCD1 (BioGRID) [PMID 33961781]; TCP1 (IntAct/BioGRID) [PMID 32707033]; TFDP3 (BioGRID) [PMID 33961781]; TIMP3 (BioGRID) [PMID 33961781]; TNP1 (BioGRID) [PMID 9837753]; TNP2 (BioGRID) [PMID 9837753]; TTC9C (IntAct/BioGRID) [PMID 28514442]; UBB (IntAct/BioGRID) [PMID 28514442, 33961781]; UBR5 (IntAct/BioGRID) [PMID 32707033]; UIMC1 (IntAct/BioGRID) [PMID 32707033]; UTP3 (IntAct/BioGRID) [PMID 32707033].
PRKACG interacts with VAPB (IntAct/BioGRID) [PMID 28514442, 33961781].